Pichinde mammarenavirus L polymerase (gene: L)
Homo sapiens, Enrichr library Virus-Host PPI P-HIPSTer 2020

Set type: human proteins that interact, or are predicted to interact, with a virus or viral protein
Resource: http://phipster.org/

Genes (48):
- ABL1 (ABL proto-oncogene 1, non-receptor tyrosine kinase)
- AP2A1 (adaptor related protein complex 2 subunit alpha 1)
- APP (amyloid beta precursor protein)
- ARHGEF4 (Rho guanine nucleotide exchange factor 4)
- ATM (ATM serine/threonine kinase)
- BAG3 (BAG cochaperone 3)
- BRCA1 (BRCA1 DNA repair associated)
- CALM1 (calmodulin 1)
- CHERP (calcium homeostasis endoplasmic reticulum protein)
- CTNNB1 (catenin beta 1)
- DST (dystonin)
- EP300 (EP300 lysine acetyltransferase)
- ESR1 (estrogen receptor 1)
- EZR (ezrin)
- FN1 (fibronectin 1)
- GRB2 (growth factor receptor bound protein 2)
- HSPA4 (heat shock protein family A (Hsp70) member 4)
- HSPA5 (heat shock protein family A (Hsp70) member 5)
- HSPA8 (heat shock protein family A (Hsp70) member 8)
- IL12B (interleukin 12B)
- MACF1 (microtubule actin crosslinking factor 1)
- MSN (moesin)
- PXN (paxillin)
- RAD23B (RAD23 nucleotide excision repair protein B)
- RB1 (RB transcriptional corepressor 1)
- RBL1 (RB transcriptional corepressor like 1)
- RBL2 (RB transcriptional corepressor like 2)
- SFN (stratifin)
- SGTA (small glutamine rich tetratricopeptide repeat co-chaperone alpha)
- SPTA1 (spectrin alpha, erythrocytic 1)
- SRC (SRC proto-oncogene, non-receptor tyrosine kinase)
- STAT1 (signal transducer and activator of transcription 1)
- STAT3 (signal transducer and activator of transcription 3)
- SUMO1 (small ubiquitin like modifier 1)
- SUMO2 (small ubiquitin like modifier 2)
- TERF1 (telomeric repeat binding factor 1)
- TNNI1 (troponin I1, slow skeletal type)
- TNNI2 (troponin I2, fast skeletal type)
- TUBA1A (tubulin alpha 1a)
- UBC (ubiquitin C)
- UBD (ubiquitin like modifier D)
- VARS1 (valyl-tRNA synthetase 1)
- YWHAB (tyrosine 3-monooxygenase/tryptophan 5-monooxygenase activation protein beta)
- YWHAE (tyrosine 3-monooxygenase/tryptophan 5-monooxygenase activation protein epsilon)
- YWHAG (tyrosine 3-monooxygenase/tryptophan 5-monooxygenase activation protein gamma)
- YWHAH (tyrosine 3-monooxygenase/tryptophan 5-monooxygenase activation protein eta)
- YWHAQ (tyrosine 3-monooxygenase/tryptophan 5-monooxygenase activation protein theta)
- YWHAZ (tyrosine 3-monooxygenase/tryptophan 5-monooxygenase activation protein zeta)
